positive regulation of thyroid hormone receptor signaling pathway
Gallus gallus, Gene Ontology annotations

Any process that increases the frequency, rate or extent of thyroid hormone mediated signaling pathway.

Identifier: GO:0002157
Synonyms: positive regulation of thyroid hormone mediated signaling pathway; positive regulation of thyroid hormone mediated signalling pathway
Parent terms: is a regulation of thyroid hormone receptor signaling pathway; is a positive regulation of intracellular signal transduction
Regulates: positively regulates thyroid hormone receptor signaling pathway
Aspect: biological process
Evidence codes: IEA electronic annotation; NAS non-traceable author statement

Genes annotated directly (2):
- THRA (thyroid hormone receptor alpha): involved in, NAS PMID:1310350
- RXRA (retinoid X receptor alpha): involved in, IEA

Complexes and other annotated entities (1):
- RXRalpha-TRalpha nuclear hormone receptor complex: involved in, NAS PMID:1310350
